Paradisaea minor: curated Gene Ontology annotations
Source: UniProt-GOA
Evidence codes: ISS sequence or structural similarity

mitochondrial inner membrane (cellular component, GO:0005743)
- MT-CYB (Cytochrome b): located in, ISS
